Organism: Homo sapiens
Source: miEAA, miRPathDB GO Biological process mature

microRNAs (16):
hsa-miR-191-5p hsa-miR-16-5p hsa-miR-429 hsa-miR-200c-3p hsa-miR-331-3p hsa-miR-574-3p hsa-miR-199a-5p hsa-miR-145-5p hsa-miR-186-5p hsa-miR-21-5p hsa-miR-425-3p hsa-miR-200b-3p hsa-miR-185-5p hsa-miR-324-5p hsa-miR-518c-3p hsa-miR-92a-3p

microRNA set: regulation of DNA-templated transcription in response to stress
